# malate dehydrogenase activity

Organism: Candidozyma auris
Source: Gene Ontology annotations
Aspect: molecular function
Evidence codes: IEA electronic annotation

Catalysis of the reversible conversion of pyruvate or oxaloacetate to malate.

Genes annotated directly (2):
- B9J08_000694: enables, IEA
- B9J08_003466: enables, IEA

Further genes annotated to more specific terms (5):
- B9J08_005497
- CJI97_000695
- CJI97_000765
- CJI97_003540
- CJI97_005579

Identifier: GO:0016615
Parent terms: is a oxidoreductase activity, acting on CH-OH group of donors
Child terms with annotated genes: malic enzyme activity (2); L-malate dehydrogenase (NAD+) activity (3)
